Relations of Homo sapiens CLPX in MSigDB transcription factor motif sets, through Pathway Commons

CLPX has its expression controlled by FOXF2; FOXO1; FOXO3; FOXO4; HNF1A; HOXA9; MEIS1; NRF1.